Organism: Mus musculus
Source: Gene Ontology annotations
Aspect: molecular function
Further genes annotated only to more specific terms: 549
Evidence codes: IBA biological aspect of ancestor; IDA direct assay; IEA electronic annotation; IMP mutant phenotype; ISO sequence orthology; ISS sequence or structural similarity; TAS traceable author statement

Genes annotated directly (26):
- Mid1ip1 (Mid1 interacting protein 1 (gastrulation specific G12-like (zebrafish))): enables, IDA (occurs in cytosol; directly positively regulates acetyl-CoA carboxylase activity) PMID:20457939; IBA
- Gm2a: enables, IDA (occurs in liver; has input Hexa) PMID:7980537; IDA (occurs in liver; has input Hexb) PMID:7980537; IDA (occurs in brain; has input Hexa) PMID:7980537; IDA (occurs in brain; has input Hexb) PMID:7980537; 9 more
- Cox17 (cytochrome c oxidase assembly protein 17, copper chaperone): enables, IMP PMID:12370308
- Pdzd11 (PDZ domain containing 11): enables, ISO (occurs in cytosol; directly positively regulates pantothenate:sodium symporter activity) PMID:21183659
- Wfdc21 (WAP four-disulfide core domain 21): enables, IDA PMID:18492766
- Dnttip1 (deoxynucleotidyltransferase, terminal, interacting protein 1): enables, ISO PMID:11473582
- Ramac (RNA guanine-7 methyltransferase activating subunit): enables, ISS; IBA; ISO; ISO PMID:27422871
- Eed (embryonic ectoderm development): enables, IMP (occurs in epiblast cell; has input Ezh2) PMID:15916951; IMP (has input Ezh2) PMID:17997413; ISO (has input Ezh2); ISS; 4 more
- Dpm3 (dolichyl-phosphate mannosyltransferase polypeptide 3): enables, ISS (occurs in dolichol-phosphate-mannose synthase complex; has input UniProtKB:O60762); IEA; ISO
- Gpr158 (G protein-coupled receptor 158): enables, IDA (has input Rgs7) PMID:25792749; IEA; ISO
- Clps (colipase, pancreatic): enables, IMP (part of retinoid metabolic process; directly positively regulates retinyl-palmitate esterase activity) PMID:11751900; IEA; IBA; ISO
- Ppard: enables, TAS PMID:14677574
- Coq8a (coenzyme Q8A): enables, IMP (part of ubiquinone biosynthetic process; occurs in extrinsic component of mitochondrial inner membrane) PMID:27499294
- Arl1 (ADP-ribosylation factor-like 1): enables, ISS; IEA; ISO
- Coq9 (coenzyme Q9): enables, IMP (part of ubiquinone biosynthetic process; occurs in mitochondrion) PMID:23255162; IMP (part of ubiquinone biosynthetic process) PMID:25339443
- Bcas3 (BCAS3 microtubule associated cell migration factor): enables, IBA; IEA
- Strit1 (small transmembrane regulator of ion transport 1): enables, IDA PMID:26816378
- Timp2 (tissue inhibitor of metalloproteinase 2): enables, IMP PMID:10827175; IMP PMID:10827176
- Sdhaf4 (succinate dehydrogenase complex assembly factor 4): enables, IMP PMID:24954416
- Suz12 (SUZ12 polycomb repressive complex 2 subunit): enables, ISS; IEA; ISO
- Idh3g (isocitrate dehydrogenase 3 (NAD+), gamma): enables, ISO (part of tricarboxylic acid cycle) PMID:28139779
- Polr2a (polymerase (RNA) II (DNA directed) polypeptide A): enables, IDA (has input Rngtt) PMID:9371772; IDA (occurs in nucleoplasm; directly positively regulates mRNA 5'-UTR binding) PMID:9407024
- Clpsl2 (colipase-like 2): enables, IEA; IBA
- Dnmt3l (DNA methyltransferase 3-like): enables, IDA (has input Dnmt3b) PMID:16543361; ISO; IBA; IEA
- Sfrp2 (secreted frizzled-related protein 2): enables, IDA (has input Bmp1) PMID:19079247
- Wdr4 (WD repeat domain 4): enables, ISS; ISO

Genes annotated directly: enables, IEA; ISO (23):
Abl1, Cflar, Dad1, Fam47e, Fnip1, Fxn, Kat2b, Krtcap2, Mdm4, Mlh1, Msh2, Nanos1, Nanos2, Park7, Plaur, Por, Prkcd, Prkce, Prkra, Rack1, Sirt1, Slx4, Timeless

Genes annotated directly: enables, ISO (14):
Ctsa, Dpm2, Sec14l2, Apobec1, Ercc5, Ncor2, Ddost, Ramacl, Parp1, Xrcc4, Nanos3, Snca, Cyb5b, Abl2

Genes annotated directly: enables, IEA (8):
- Alox5ap (arachidonate 5-lipoxygenase activating protein)
- Apoc2 (apolipoprotein C2)
- Dcp1b (decapping mRNA 1B)
- Dcp1a (decapping mRNA 1A)
- Pold2 (polymerase (DNA directed), delta 2, regulatory subunit)
- Ltc4s (leukotriene C4 synthase)
- Mgst2 (microsomal glutathione S-transferase 2)
- Lrcol1 (leucine rich colipase-like 1)

Genes annotated directly: enables, IBA (6):
- Utp14b (UTP14B small subunit processome component)
- Casp3 (caspase 3)
- Utp14a (UTP14A small subunit processome component)
- Acbd6 (acyl-Coenzyme A binding domain containing 6)
- Wrnip1 (Werner helicase interacting protein 1)
- Ssbp1 (single-stranded DNA binding protein 1)

GO term: enzyme activator activity
A molecular function regulator that increases a catalytic activity.
Identifier: GO:0008047
Parent terms: is a enzyme regulator activity; is a molecular function activator activity
Child terms with annotated genes: GTPase activator activity (220); acetyltransferase activator activity (12); cyclase activator activity (12); superoxide-generating NADPH oxidase activator activity (8); peptidase activator activity (61); kinase activator activity (167); phosphatase activator activity (30); sphingolipid activator protein activity (1); DNA polymerase processivity factor activity (2); tyrosine 3-monooxygenase activator activity (1); L-dopa decarboxylase activator activity (1); ornithine decarboxylase activator activity (3); phosphatidylcholine-sterol O-acyltransferase activator activity (5); lipase activator activity (31); ubiquitin-protein transferase activator activity (19); recombinase activator activity (2); DNA strand exchange activator activity (1); tRNA methyltransferase activator activity (2); guanyl nucleotide exchange factor activator activity (8); nuclease activator activity (2)
